tRNA-specific adenosine deaminase activity
Mus musculus, Gene Ontology annotations

Catalysis of the reaction: adenosine + H2O = inosine + NH4+, in a tRNA molecule.

Identifier: GO:0008251
Synonyms: tRNA-adenosine deaminase activity
Parent terms: is a adenosine deaminase activity; is a catalytic activity, acting on a tRNA
Child terms with annotated genes: tRNA-specific adenosine-37 deaminase activity (1); tRNA-specific adenosine-34 deaminase activity (1)
Aspect: molecular function
Evidence codes: IBA biological aspect of ancestor; IEA electronic annotation; ISO sequence orthology; ISS sequence or structural similarity

Genes annotated directly (2):
- Adat1 (adenosine deaminase, tRNA-specific 1): enables, ISS; IBA; IEA; ISO; 1 more
- Adat2 (adenosine deaminase, tRNA-specific 2): enables, IEA

Genes annotated directly: enables, IBA (5):
Adarb2 Adad1 Adarb1 Adad2 Adar
